Mycophenolate mofetil hydrochloride
Homo sapiens, DSigDB

Evidence: approved drug, PubChem bioassay activity

Targets (2):
- IMPDH1 (inosine monophosphate dehydrogenase 1)
- IMPDH2 (inosine monophosphate dehydrogenase 2)
